Organism: Homo sapiens
Source: Human Phenotype Ontology gene annotations

Genes with this phenotype in their diseases (1):
- C6 (complement C6): complement component 6 deficiency (OMIM:612446, 3/3)

Phenotype: Decreased circulating complement C6 concentration
Concentration of the complement component C6 in the blood circulation below the lower limit of normal.
Identifier: HP:0033059
Parent terms: is a Decreased circulating terminal complement component concentration
